microRNA set: lipid phosphorylation
Species: Homo sapiens
Database: miEAA, miRPathDB GO Biological process mature

microRNAs (16):
- hsa-miR-21-5p
- hsa-miR-543
- hsa-miR-572
- hsa-miR-6815-3p
- hsa-miR-135a-5p
- hsa-miR-23b-3p
- hsa-miR-19a-3p
- hsa-miR-582-5p
- hsa-miR-34a-5p
- hsa-miR-100-5p
- hsa-miR-203a-3p
- hsa-miR-152-3p
- hsa-miR-29b-3p
- hsa-miR-126-3p
- hsa-miR-663a
- hsa-miR-101-3p
